mmu-miR-1960
Mus musculus, Enrichr library miRTarBase 2017

Set type: experimentally supported targets of a microRNA
Resource: http://mirtarbase.mbc.nctu.edu.tw/

Genes (29):
- Rrn3 (RRN3 RNA polymerase I transcription factor homolog (yeast))
- Stxbp2 (syntaxin binding protein 2)
- Ociad2 (OCIA domain containing 2)
- Grik3 (glutamate receptor, ionotropic, kainate 3)
- Cdh4 (cadherin 4)
- Tbc1d24 (TBC1 domain family, member 24)
- Itgb3 (integrin beta 3)
- Desi2 (desumoylating isopeptidase 2)
- Nudt19 (nudix hydrolase 19)
- Npm3 (nucleoplasmin 3)
- Rasgrp3 (RAS, guanyl releasing protein 3)
- Atrn (attractin)
- Gpr157 (G protein-coupled receptor 157)
- HLA-E
- Mbp (myelin basic protein)
- Lypd1 (Ly6/Plaur domain containing 1)
- Hemk2 (HemK methyltransferase 2, ETF1 glutamine and histone H4 lysine)
- Scml4 (Scm polycomb group protein like 4)
- Iho1 (interactor of HORMAD1 1)
- Ets1 (Ets proto-oncogene 1, transcription factor)
- Mrpl51 (mitochondrial ribosomal protein L51)
- Pla2g4b (phospholipase A2, group IVB (cytosolic))
- Cpm (carboxypeptidase M)
- Phc2 (polyhomeotic 2)
- Slc35e1 (solute carrier family 35, member E1)
- Dcaf10 (DDB1 and CUL4 associated factor 10)
- Ccna2 (cyclin A2)
- Wfs1 (wolframin ER transmembrane glycoprotein)
- Pdzd2 (PDZ domain containing 2)
